Organism: Mus musculus
Source: MSigDB 2026.2.Mm, GO molecular function

Members (140):
- Abca1 (ATP-binding cassette, sub-family A member 1)
- Abca12 (ATP-binding cassette, sub-family A member 12)
- Abca13 (ATP-binding cassette, sub-family A member 13)
- Abca14 (ATP-binding cassette, sub-family A member 14)
- Abca15 (ATP-binding cassette, sub-family A member 15)
- Abca16 (ATP-binding cassette, sub-family A member 16)
- Abca17 (ATP-binding cassette, sub-family A member 17)
- Abca2 (ATP-binding cassette, sub-family A member 2)
- Abca3 (ATP-binding cassette, sub-family A member 3)
- Abca4 (ATP-binding cassette, sub-family A member 4)
- Abca5 (ATP-binding cassette, sub-family A member 5)
- Abca6 (ATP-binding cassette, sub-family A member 6)
- Abca7 (ATP-binding cassette, sub-family A member 7)
- Abca8a (ATP-binding cassette, sub-family A member 8a)
- Abca8b (ATP-binding cassette, sub-family A member 8b)
- Abca9 (ATP-binding cassette, sub-family A member 9)
- Abcb1a (ATP-binding cassette, sub-family B member 1A)
- Abcb1b (ATP-binding cassette, sub-family B member 1B)
- Abcb4 (ATP-binding cassette, sub-family B member 4)
- Abcg1 (ATP binding cassette subfamily G member 1)
- Abcg5 (ATP binding cassette subfamily G member 5)
- Abcg8 (ATP binding cassette subfamily G member 8)
- Ano3 (anoctamin 3)
- Ano4 (anoctamin 4)
- Ano6 (anoctamin 6)
- Ano7 (anoctamin 7)
- Ano9 (anoctamin 9)
- Apoa1 (apolipoprotein A-I)
- Apoa2 (apolipoprotein A-II)
- Apoa4 (apolipoprotein A-IV)
- Apoa5 (apolipoprotein A-V)
- Apob (apolipoprotein B)
- Apoe (apolipoprotein E)
- Apom (apolipoprotein M)
- Arv1 (ARV1 homolog, fatty acid homeostasis modulator)
- Atg2a (autophagy related 2A)
- Atg2b (autophagy related 2B)
- Atg9a (autophagy related 9A)
- Atg9b (autophagy related 9B)
- Atp10a (ATPase, class V, type 10A)
- Atp10b (ATPase, class V, type 10B)
- Atp11a (ATPase, class VI, type 11A)
- Atp11b (ATPase, class VI, type 11B)
- Atp11c (ATPase, class VI, type 11C)
- Atp8a1 (ATPase phospholipid transporting 8A1)
- Atp8a2 (ATPase, aminophospholipid transporter-like, class I, type 8A, member 2)
- Atp8b1 (ATPase, class I, type 8B, member 1)
- Atp8b2 (ATPase, class I, type 8B, member 2)
- Atp8b3 (ATPase, class I, type 8B, member 3)
- Atp8b4 (ATPase, class I, type 8B, member 4)
- Atp8b5 (ATPase, class I, type 8B, member 5)
- Atp9a (ATPase, class II, type 9A)
- Atp9b (ATPase, class II, type 9B)
- Bltp1 (bridge-like lipid transfer protein family member 1)
- Bltp3b (bridge-like lipid transfer protein family member 3B)
- C2cd2l (C2 calcium-dependent domain containing 2-like)
- Cert1 (ceramide transporter 1)
- Cidea (cell death-inducing DNA fragmentation factor, alpha subunit-like effector A)
- Cideb (cell death-inducing DNA fragmentation factor, alpha subunit-like effector B)
- Cidec (cell death-inducing DFFA-like effector c)
- Clptm1l (CLPTM1-like)
- Cptp (ceramide-1-phosphate transfer protein)
- Esyt1 (extended synaptotagmin-like protein 1)
- Fabp1 (fatty acid binding protein 1, liver)
- Gltp (glycolipid transfer protein)
- Gltpd2 (glycolipid transfer protein domain containing 2)
- Gm2a (GM2 ganglioside activator protein)
- Gramd1a (GRAM domain containing 1A)
- Gramd1b (GRAM domain containing 1B)
- Gramd1c (GRAM domain containing 1C)
- Mfsd2a (MFSD2 lysolipid transporter A, lysophospholipid)
- Mfsd2b (MFSD2 lysolipid transporter B, sphingolipid)
- Mttp (microsomal triglyceride transfer protein)
- Nme4 (NME/NM23 nucleoside diphosphate kinase 4)
- Npc1 (NPC intracellular cholesterol transporter 1)
- Npc1l1 (NPC1 like intracellular cholesterol transporter 1)
- Npc2 (NPC intracellular cholesterol transporter 2)
- Osbp (oxysterol binding protein)
- Osbpl10 (oxysterol binding protein-like 10)
- Osbpl11 (oxysterol binding protein-like 11)
- Osbpl2 (oxysterol binding protein-like 2)
- Osbpl3 (oxysterol binding protein-like 3)
- Osbpl5 (oxysterol binding protein-like 5)
- Osbpl6 (oxysterol binding protein-like 6)
- Osbpl7 (oxysterol binding protein-like 7)
- Osbpl8 (oxysterol binding protein-like 8)
- Osbpl9 (oxysterol binding protein-like 9)
- Pctp (phosphatidylcholine transfer protein)
- Pdzd8 (PDZ domain containing 8)
- Pheta1 (PH domain containing endocytic trafficking adaptor 1)
- Pheta2 (PH domain containing endocytic trafficking adaptor 2)
- Pitpna (phosphatidylinositol transfer protein, alpha)
- Pitpnb (phosphatidylinositol transfer protein, beta)
- Pitpnc1 (phosphatidylinositol transfer protein, cytoplasmic 1)
- Pitpnm1 (phosphatidylinositol transfer protein, membrane-associated 1)
- Pitpnm2 (phosphatidylinositol transfer protein, membrane-associated 2)
- Pitpnm3 (PITPNM family member 3)
- Plekha3 (pleckstrin homology domain containing A3)
- Plekha8 (pleckstrin homology domain containing A8)
- Plekhj1 (pleckstrin homology domain containing J1)
- Plscr1 (phospholipid scramblase 1)
- Plscr1l1 (phospholipid scramblase 1 like 1)
- Plscr2 (phospholipid scramblase 2)
- Plscr3 (phospholipid scramblase 3)
- Plscr4 (phospholipid scramblase 4)
- Plscr5 (phospholipid scramblase family, member 5)
- Pltp (phospholipid transfer protein)
- Prelid1 (PRELI domain containing 1)
- Prelid2 (PRELI domain containing 2)
- Prelid3a (PRELI domain containing 3A)
- Prelid3b (PRELI domain containing 3B)
- Psap (prosaposin)
- Ptch1 (patched 1)
- Rft1 (RFT1 homolog)
- Scp2 (sterol carrier protein 2, liver)
- Serinc2 (serine incorporator 2)
- Serinc3 (serine incorporator 3)
- Serinc5 (serine incorporator 5)
- Spns2 (SPNS lysolipid transporter 2, sphingosine-1-phosphate)
- Star (steroidogenic acute regulatory protein)
- Stard3 (StAR related lipid transfer domain containing 3)
- Stard4 (StAR related lipid transfer domain containing 4)
- Stard5 (StAR related lipid transfer domain containing 5)
- Stard7 (StAR related lipid transfer domain containing 7)
- Tmem30a
- Tmem30b
- Tmem41b (transmembrane protein 41B)
- Tmem63b (transmembrane protein 63b)
- Tnfaip8l3 (tumor necrosis factor, alpha-induced protein 8-like 3)
- Triap1 (TP53 regulated inhibitor of apoptosis 1)
- Tspo (translocator protein)
- Ttpa (tocopherol (alpha) transfer protein)
- Vat1 (vesicle amine transport 1)
- Vdac2 (voltage-dependent anion channel 2)
- Vmp1 (vacuole membrane protein 1)
- Vps13a (vacuolar protein sorting 13A)
- Vps13c (vacuolar protein sorting 13C)
- Xkr4 (XK related 4)
- Xkr8 (XK related 8)
- Xkr9 (XK related 9)

Set: GOMF_LIPID_CARRIER_ACTIVITY
lipid carrier activity
Exact source: GO:0005319
